Compound: cariprazine
Species: Homo sapiens
Database: DrugCentral

Targets (13):
- DRD5 (dopamine receptor D5): pKi 5.1; gpcr
- HTR2B (5-hydroxytryptamine receptor 2B): antagonist; pKi 9.24; gpcr
- ADRA1D (adrenoceptor alpha 1D): pKi 6.68; gpcr
- HTR1A (5-hydroxytryptamine receptor 1A): partial agonist; mechanism of action; pKi 8.59; gpcr
- DRD3 (dopamine receptor D3): partial agonist; pKi 10.07; gpcr
- KCNH2 (potassium voltage-gated channel subfamily H member 2): pIC50 4.68; ion channel
- HTR2C (5-hydroxytryptamine receptor 2C): antagonist; pKi 6.87; gpcr
- DRD4 (dopamine receptor D4): pKi 6.96; gpcr
- DRD1 (dopamine receptor D1): pKi 5.68; gpcr
- HTR7 (5-hydroxytryptamine receptor 7): pKi 6.95; gpcr
- HRH1 (histamine receptor H1): antagonist; pKi 7.63; gpcr
- DRD2 (dopamine receptor D2): partial agonist; mechanism of action; pKi 9.31; gpcr
- HTR2A (5-hydroxytryptamine receptor 2A): antagonist; mechanism of action; pKi 7.73; gpcr
